microRNA set: Spon1
Species: Mus musculus
Database: miEAA, NPInter mature

microRNAs (7):
- mmu-miR-141-3p
- mmu-miR-193a-3p
- mmu-miR-200c-3p
- mmu-miR-20a-3p
- mmu-miR-218-1-3p
- mmu-miR-412-3p
- mmu-miR-877-3p
